mfap5
Homo sapiens, Harmonizome dataset GeneRIF Biological Term Annotations

microfibrillar associated protein 5. This gene encodes a 25-kD microfibril-associated glycoprotein which is a component of microfibrils of the extracellular matrix. The encoded protein promotes attachment of cells to microfibrils via alpha-V-beta-3 integrin. Deficiency of this gene in mice results in neutropenia. Alternate splicing results in multiple transcript variants encoding different isoforms. [provided by RefSeq, Jul 2014] (NCBI Entrez Gene Database, 8076)

Set type: biological term
Association: gene-biological term associations from literature-supported statements describing functions of genes
Measurement: association by literature curation

Genes (3):
- IL10 (interleukin 10)
- MFAP5 (microfibril associated protein 5)
- PENK (proenkephalin)
